GO term: DNA ligase activity
Species: Arabidopsis thaliana
Database: Gene Ontology annotations
Description: Catalysis of the formation of a phosphodiester bond between the 3'-hydroxyl group at the end of one DNA chain and the 5'-phosphate group at the end of another. This reaction requires an energy source such as ATP or NAD+.
Identifier: GO:0003909
Parent terms: is a ligase activity, forming phosphoric ester bonds; is a catalytic activity, acting on DNA
Child terms with annotated genes: DNA ligase (ATP) activity (5)
Aspect: molecular function
Evidence codes: IEA electronic annotation

Genes annotated directly: enables, IEA (4):
LIG1, LIG6, ATLIG4, AT1G49250

Further genes annotated to more specific terms (1):
AT3G09100
